# cysteine-type endopeptidase inhibitor activity

Organism: Macaca mulatta
Source: Gene Ontology annotations
Aspect: molecular function
Evidence codes: IBA biological aspect of ancestor; IEA electronic annotation; ISS sequence or structural similarity

Binds to and stops, prevents or reduces the activity of a cysteine-type endopeptidase.

Genes annotated directly (3):
- CFLAR (CASP8 and FADD like apoptosis regulator): enables, IBA
- NAIP (NLR family apoptosis inhibitory protein): enables, IBA
- SPOCK1 (SPARC (osteonectin), cwcv and kazal like domains proteoglycan 1): enables, IEA; ISS

Genes annotated directly: enables, IEA (17):
- SERPINB13 (serpin family B member 13)
- HRG (histidine rich glycoprotein)
- BIRC6 (baculoviral IAP repeat containing 6)
- CST8 (cystatin 8)
- CST9L (cystatin 9 like)
- LTF (lactotransferrin)
- LOC712306
- XIAP (X-linked inhibitor of apoptosis)
- CST11 (cystatin 11)
- LOC713135 (putative cystatin-9-like protein CST9LP1)
- CST12 (cystatin 12)
- AHSG (alpha 2-HS glycoprotein)
- SNCA (synuclein alpha)
- FETUB (fetuin B)
- CSTL1 (cystatin like 1)
- LOC713067 (cystatin-9-like)
- BIRC7 (baculoviral IAP repeat containing 7)

Genes annotated directly: enables, IBA; IEA (7):
- CSN2 (casein beta)
- CST5 (cystatin D)
- CST6 (cystatin E/M)
- CSTB (cystatin B)
- LOC106995530 (cystatin-SA)
- LOC703642 (cystatin-S)
- PTTG1 (PTTG1 regulator of sister chromatid separation, securin)

Genes annotated directly: enables, IEA; IBA (4):
CST3, CST7, CSTA, KNG1

Further genes annotated to more specific terms (2):
CAPN2 CAST

Identifier: GO:0004869
Parent terms: is a endopeptidase inhibitor activity
Child terms with annotated genes: calcium-dependent cysteine-type endopeptidase inhibitor activity (2)
